Transcription factor: Pcl (Polycomblike)
Species: Drosophila melanogaster
Database: TransmiR v3, ChIP-seq

Level 1: binding at a predicted promoter (12):
dme-mir-iab-8, dme-mir-972, dme-mir-974, dme-mir-9369, dme-mir-4946, dme-mir-4964, dme-mir-4944, dme-mir-10404, dme-mir-276a, dme-mir-973, dme-mir-7, dme-mir-iab-4
